Structure: forelimb bud ectoderm
Species: Mus musculus
Database: Alliance of Genome Resources curated wild-type expression
Identifier: EMAPA:16407
Parent terms: part of forelimb bud; part of limb ectoderm
Child terms with annotated genes: forelimb bud apical ectodermal ridge (97); future arm ectoderm (3); handplate ectoderm (67); forelimb bud presumptive apical ectodermal ridge (47)
Aspect: anatomical structure

Genes expressed here (102):
- Akr1a1 (aldo-keto reductase family 1, member A1): (TS19, RNA in situ) PMID:10842086
- Arid5b (AT-rich interaction domain 5B): (TS14, RNA in situ) PMID:11404092
- Bambi (BMP and activin membrane-bound inhibitor): (TS15, RNA in situ) PMID:11165491
- Bmp2 (bone morphogenetic protein 2): (TS14, RNA in situ) PMID:19393343; (TS17, RNA in situ) PMID:19393343; 1 more
- Bmp4 (bone morphogenetic protein 4): (TS14, RNA in situ) PMID:19393343
- Bmp7 (bone morphogenetic protein 7): (TS17, RNA in situ) PMID:7560881; (TS15, RNA in situ) PMID:10079236; 1 more
- Casp8 (caspase 8): (TS17, RNA in situ) PMID:9729047
- Cd44 (CD44 antigen): (TS15, immunohistochemistry) PMID:7507029; (TS14, immunohistochemistry) PMID:8906423
- Cdh1 (cadherin 1): (TS19, immunohistochemistry) PMID:26220830
- Cdh3 (cadherin 3): (TS17, RNA in situ) PMID:15805154
- Cenpf (centromere protein F): (TS15, immunohistochemistry) PMID:10373470
- Cxcl14 (C-X-C motif chemokine ligand 14): (TS17, RNA in situ) PMID:21038449
- Cyp26a1 (cytochrome P450, family 26, subfamily a, polypeptide 1): (TS19, RNA in situ) PMID:10354487
- Cyp26b1 (cytochrome P450, family 26, subfamily b, polypeptide 1): (TS15, RNA in situ) PMID:11520679; (TS18, RNA in situ) PMID:11520679
- Disp1 (dispatched RND transporter family member 1): (TS17, RNA in situ) PMID:12372258
- Dlx2 (distal-less homeobox 2): (TS16, RNA in situ) PMID:8098616; (TS15, RNA in situ) PMID:9463360; 3 more
- Dlx5 (distal-less homeobox 5): (TS15, RNA in situ) PMID:9111364
- Dync1i2 (dynein cytoplasmic 1 intermediate chain 2): (TS17, RNA in situ) PMID:10049579
- En1 (engrailed 1): (TS15, RNA in situ) PMID:14526104; (TS15, RNA in situ) PMID:9463360; 10 more
- En2 (engrailed 2): (TS19, immunohistochemistry) PMID:1680044; (TS17, immunohistochemistry) PMID:22987640
- Etv4 (ets variant 4): (TS15, RNA in situ) PMID:11578874; (TS14, RNA in situ) PMID:11578874
- Fgf20 (fibroblast growth factor 20): (TS17, RNA in situ) PMID:11900978
- Fgf3 (fibroblast growth factor 3): (TS17, RNA in situ) PMID:34254395
- Fgf8 (fibroblast growth factor 8): (TS15, knock-in reporter) PMID:15328019; (TS19, RNA in situ) PMID:7873403; 15 more
- Fgf9 (fibroblast growth factor 9): (TS19, RNA in situ) PMID:28169396
- Fgfr2 (fibroblast growth factor receptor 2): (TS17, RNA in situ) PMID:1667382; (TS17, RNA in situ) PMID:10518547; 1 more
- Fmn1 (formin 1): (TS17, RNase protection) PMID:9119367
- Fzd1 (frizzled class receptor 1): (TS19, RNA in situ) PMID:18364260
- Fzd10 (frizzled class receptor 10): (TS19, RNA in situ) PMID:18364260
- Fzd6 (frizzled class receptor 6): (TS19, RNA in situ) PMID:18364260
- Fzd7 (frizzled class receptor 7): (TS19, RNA in situ) PMID:18364260
- Gad1 (glutamate decarboxylase 1): (TS15, RNA in situ) PMID:11178105; (TS19, RNA in situ) PMID:11178105
- Gas1 (growth arrest specific 1): (TS19, knock-in reporter) PMID:36265686
- Gdf11 (growth differentiation factor 11): (TS17, RNA in situ) PMID:10072786
- Gja1 (gap junction protein, alpha 1): (TS15, RNA in situ) PMID:9438343; (TS19, RNA in situ) PMID:9438343; 3 more
- Gjc1 (gap junction protein, gamma 1): (TS17, immunohistochemistry) PMID:10381888
- Gpc4 (glypican 4): (TS15, RNA in situ) PMID:15830372
- Hmgn1 (high mobility group nucleosomal binding domain 1): (TS17, immunohistochemistry) PMID:16382150
- Hoxc10 (homeobox C10): (TS19, RNA in situ) PMID:9510030
- Hs6st1 (heparan sulfate 6-O-sulfotransferase 1): (TS15, RNA in situ) PMID:15499561
- Hs6st3 (heparan sulfate 6-O-sulfotransferase 3): (TS16, RNA in situ) PMID:15499561; (TS15, RNA in situ) PMID:15499561
- Igfbp5 (insulin-like growth factor binding protein 5): (TS19, RNA in situ) PMID:9685224; (TS19, RNA in situ) PMID:10926090; 2 more
- Itga3 (integrin alpha 3): (TS17, immunohistochemistry) PMID:10433923
- Itga6 (integrin alpha 6): (TS17, immunohistochemistry) PMID:10433923
- Itgb1 (integrin beta 1 (fibronectin receptor beta)): (TS17, immunohistochemistry) PMID:10433923
- Itgb4 (integrin beta 4): (TS17, immunohistochemistry) PMID:10433923
- Jag2 (jagged 2): (TS18, RNA in situ) PMID:9338782
- Jtb (jumping translocation breakpoint): (TS19, RNA in situ) PMID:41155247
- Lama1 (laminin, alpha 1): (TS17, immunohistochemistry) PMID:10433923
- Lama5 (laminin, alpha 5): (TS17, immunohistochemistry) PMID:10433923
- Lbh (limb-bud and heart): (TS17, RNA in situ) PMID:11336496; (TS14, RNA in situ) PMID:11336496; 1 more
- Llgl2 (LLGL2 scribble cell polarity complex component): (TS17, RNA in situ) PMID:34254395
- Lrp4 (low density lipoprotein receptor-related protein 4): (TS15, RNA in situ) PMID:16207730; (TS17, RNA in situ) PMID:16207730
- Lrrtm1 (leucine rich repeat transmembrane neuronal 1): (TS14, RNA in situ) PMID:16860615
- Mapk1 (mitogen-activated protein kinase 1): (TS14, immunohistochemistry) PMID:12925581
- Mapk3 (mitogen-activated protein kinase 3): (TS14, immunohistochemistry) PMID:12925581
- Meis2 (Meis homeobox 2): (TS19, RNA in situ) PMID:9337137
- Msx1 (msh homeobox 1): (TS15, RNA in situ) PMID:1685989
- Msx2 (msh homeobox 2): (TS15, RNA in situ) PMID:9111364; (TS15, RNA in situ) PMID:14526104
- Mycn (Mycn proto-oncogene, bHLH transcription factor): (TS15, RNA in situ)
- Nav2 (neuron navigator 2): (TS19, RNA in situ) PMID:15158073
- Ntn1 (netrin 1): (TS19, RNA in situ) PMID:12351186
- Pdgfa (platelet derived growth factor, alpha): (TS17, RNA in situ) PMID:34254395
- Pdgfra (platelet derived growth factor receptor, alpha polypeptide): (TS17, RNA in situ) PMID:34254395
- Plpp3 (phospholipid phosphatase 3): (TS15, knock-in reporter) PMID:19123136
- Por (cytochrome p450 oxidoreductase): (TS17, RNA in situ) PMID:10633870
- Ptch1 (patched 1): (TS15, RNA in situ) PMID:8647801; (TS19, RNA in situ) PMID:8647801; 1 more
- Ptprv (protein tyrosine phosphatase receptor type V): (TS15, knock-in reporter) PMID:15042706
- Rbp1 (retinol binding protein 1, cellular): (TS14, immunohistochemistry) PMID:8392461
- Rspo1 (R-spondin 1): (TS17, RNA in situ) PMID:17035101
- Rspo2 (R-spondin 2): (TS15, RNA in situ) PMID:17904116; (TS15, knock-in reporter) PMID:17904116
- Rspo4 (R-spondin 4): (TS17, RNA in situ) PMID:17035101
- Sdc2 (syndecan 2): (TS17, immunohistochemistry) PMID:10433923
- Slitrk6 (SLIT and NTRK-like family, member 6): (TS19, RNA in situ) PMID:14643680; (TS17, RNA in situ) PMID:14643680
- Snai2 (snail family zinc finger 2): (TS17, RNA in situ) PMID:9671584
- Sost (sclerostin): (TS15, knock-in reporter) PMID:23994639; (TS17, RNA in situ) PMID:34254395; 1 more
- Sostdc1 (sclerostin domain containing 1): (TS17, knock-in reporter) PMID:23994639
- Sp6 (trans-acting transcription factor 6): (TS15, RNA in situ) PMID:14551215
- Sp8 (trans-acting transcription factor 8): (TS14, RNA in situ) PMID:14526104; (TS15, RNA in situ) PMID:15358670; 1 more
- Spred2 (sprouty-related EVH1 domain containing 2): (TS15, knock-in reporter) PMID:20882678; (TS17, knock-in reporter) PMID:20882678
- Spry2 (sprouty RTK signaling antagonist 2): (TS19, RNA in situ) PMID:28169396
- Tbx4 (T-box 4): (TS19, RNA in situ) PMID:8798150
- Tead3 (TEA domain family member 3): (TS15, RNA in situ) PMID:11437454; (TS17, RNA in situ) PMID:11437454
- Tfap2a (transcription factor AP-2, alpha): (TS17, RNA in situ) PMID:17984226
- Tnfrsf19 (tumor necrosis factor receptor superfamily, member 19): (TS16, RNA in situ) PMID:12972005
- Trp63 (transformation related protein 63): (TS17, immunohistochemistry) PMID:26690418; (TS15, immunohistochemistry) PMID:26690418; 1 more
- Tspan5 (tetraspanin 5): (TS16, RNA in situ) PMID:11472858
- Ubr1 (ubiquitin protein ligase E3 component n-recognin 1): (TS17, RNA in situ) PMID:9653112
- Wnt10a (WNT family member 10A): (TS19, RNA in situ) PMID:19185060; (TS19, RNA in situ) PMID:18364260; 2 more
- Wnt10b (WNT family member 10B): (TS19, RNA in situ) PMID:18364260; (TS19, RNA in situ) PMID:19185060; 1 more
- Wnt11 (WNT family member 11): (TS15, RNA in situ) PMID:19185060
- Wnt2 (WNT family member 2): (TS19, RNA in situ) PMID:18364260
- Wnt3 (WNT family member 3): (TS15, RNA in situ) PMID:8275860; (TS19, RNA in situ) PMID:18364260
- Wnt4 (WNT family member 4): (TS17, RNA in situ) PMID:19185060; (TS15, RNA in situ) PMID:8275860; 3 more
- Wnt5a (WNT family member 5A): (TS15, RNA in situ) PMID:10021340; (TS15, RNA in situ) PMID:19185060; 2 more
- Wnt5b (WNT family member 5B): (TS19, RNA in situ) PMID:18364260
- Wnt6 (WNT family member 6): (TS17, RNA in situ) PMID:19185060; (TS19, RNA in situ) PMID:19185060; 3 more
- Wnt7a (WNT family member 7A): (TS15, RNA in situ) PMID:9463360; (TS15, RNA in situ) PMID:19185060; 15 more
- Wnt7b (WNT family member 7B): (TS17, RNA in situ) PMID:19185060; (TS15, RNA in situ) PMID:19185060; 3 more
- Wnt9b (WNT family member 9B): (TS19, RNA in situ) PMID:19185060; (TS17, RNA in situ) PMID:19185060; 1 more
- Wwc1 (WW, C2 and coiled-coil domain containing 1): (TS17, RNA in situ) PMID:34254395
- Zfp503 (zinc finger protein 503): (TS15, RNA in situ) PMID:18351672

Further genes annotated to more specific terms (105):
Adamts3, Arhgap31, Atf7ip, Axin2, Bach2, Bhlha9, Bin1, Btg1, Cdh2, Cdkn1a, Chmp2a, Chmp4b, Chmp6, Chmp7, Chst11, Cirsr, Cited4, Cobll1, Col1a2, Crabp1, Ctnnb1, Dkk1, Dlx3, Dlx4, Dlx6,
Dock6, Edar, Egfr, Ell2, Emx1, Enpp1, Esyt3, Etl4, Fgf17, Fgf4, Fndc3a, Foxn2, Fras1, Hgs, Hoxc11, Hoxc12, Hoxc13, Hoxc9, Id1, Id3, Igfbp2, Irf6, Isl2, Ist1, Itga4,
Kcnh2, Kirrel1, Kirrel3, Klf4, Kremen1, Krt36, Lmx1b, Lrrk2, Lsr, Mbd2, Mbnl1, Meis1, Mir214, Mycl, Notch1, Notum, Pam, Patz1, Pcsk5, Pdcd6ip, Pdlim1, Peg3, Perp, Plxdc2, Prdm1,
Ptch2, Ptma, Rai1, Sall1, Satb2, Shh, Sik1, Smad1, Smad5, Smad9, Snap91, Spry1, Spry4, Tbx3, Tceal8, Tcf7, Tle2, Tle4, Tle5, Trp53, Tshz1, Unc5b, Vps25, Vps36, Vps37a,
Vps4a, Zbtb7a, Zfp326, Zfp704, Zim1
